microRNA set: positive regulation of nephron tubule epithelial cell differentiation (GO:2000768)
Species: Homo sapiens
Database: miEAA, GO Annotations indirect mature

microRNAs (19):
hsa-miR-130b-5p, hsa-miR-141-3p, hsa-miR-142-3p, hsa-miR-183-3p, hsa-miR-200a-3p, hsa-miR-200b-5p, hsa-miR-302c-5p, hsa-miR-3156-5p, hsa-miR-34a-5p, hsa-miR-373-3p, hsa-miR-4452, hsa-miR-4753-3p, hsa-miR-487b-5p, hsa-miR-513c-5p, hsa-miR-514b-5p, hsa-miR-552-5p, hsa-miR-6817-3p, hsa-miR-6873-3p, hsa-miR-7110-3p
